transition metal ion transmembrane transporter activity (GO:0046915)
Caenorhabditis elegans, WormEnrichr library Coexpression Predicted GO Molecular Function 2018

Set type: genes predicted for the term from their co-expression with genes already linked to it

Genes (167):
aat-4, abhd-3.1, abhd-3.2, abt-4, AC3.5, acl-12, acl-7, acox-1.4, acox-1.6, ads-1, alh-11, alh-12, alh-3, alh-6, alh-9, amt-4, anmt-3, apy-1, asm-2, asp-5, B0303.11, bcat-1, best-14, best-15, bli-3,
C14H10.3, C26B9.5, C31H5.6, C38H2.2, ceeh-2, cept-1, cest-1.2, cest-13, cgt-3, coq-8, cpz-2, csq-1, ctsa-1.1, ctsa-2, ctsa-3.1, cyp-33C7, cyp-33C9, cyp-34A5, D2030.2, dhcr-24, dhs-3, eat-17, eelo-2, elo-1, exc-15,
F09G2.1, F19C7.2, F35C8.5, F35F10.1, F56F10.1, famk-1, fard-1, fars-1, fat-6, fbxl-3, fce-1, fkb-8, fshr-1, fum-1, fut-1, gba-1, gcp-2.1, gcst-1, ges-1, glc-1, glna-1, glt-1, gly-3, gly-4, gly-5,
gly-8, gmps-1, gob-1, got-1.2, got-2.2, gsy-1, haf-3, haf-4, haf-7, haf-9, hmit-1.1, hmit-1.3, hyl-2, inx-15, inx-16, ipgm-1, K02F3.2, K02G10.5, K12H4.7, kcc-1, kdin-1, lin-18, mboa-2, mboa-6, mct-3,
mct-4, men-1, mig-23, mop-25.1, mrp-3, nhr-8, nhx-4, nhx-8, nhx-9, nstp-2, nuo-5, oatr-1, ola-1, pbo-4, pcp-1, pcp-2, pcp-3, pcp-4, pept-3, pgp-11, pgp-3, pitr-1, pph-5, ppk-3, psd-1,
pst-1, R07E3.1, R09F10.1, rhr-1, sek-4, sek-6, sesn-1, slc-36.1, slc-36.2, slc-9B.2, slcf-1, sma-10, spl-1, spl-3, srf-3, srp-6, stim-1, sulp-7, swt-1, T16G12.1, T26C5.3, tba-4, tdo-2, tpi-1, twk-34,
ugt-12, ugt-17, ugt-41, ugt-58, ugt-6, vglu-2, vha-4, vha-6, W02B12.1, Y105C5A.24, Y32F6A.4, Y32F6B.1, Y37E11AM.3, Y47G6A.5, Y70G10A.3, Y7A5A.1, ztf-17
